microRNA set: ABL1
Species: Homo sapiens
Database: miEAA, NPInter mature

microRNAs (14):
- hsa-miR-342-3p
- hsa-miR-548l
- hsa-miR-548t-5p
- hsa-miR-2114-3p
- hsa-miR-125b-5p
- hsa-miR-548k
- hsa-miR-3158-3p
- hsa-miR-373-3p
- hsa-miR-331-3p
- hsa-miR-1207-3p
- hsa-miR-149-3p
- hsa-miR-3179
- hsa-miR-203a-3p
- hsa-miR-142-3p
